RAV1 binding targets
Arabidopsis thaliana, Plant Cistrome DAP-seq (O'Malley et al. 2016)

Family: RAV
Product: uncharacterized protein
GEO sample: GSM1925619
Assay: DAP-seq on PCR-amplified, unmethylated leaf genomic DNA
Peaks: 2911
Target rule: peak summit from 1,000 bp upstream to 200 bp downstream of the gene start

Genes with a peak near their start (784):
AT5G37000, ATSBT5.2, ROD1, AT5G59050, AT4G12000, AT1G58220, AT5G46270, AT2G08986, U2.6, RPL12-C, AT3G15970, RIC1, CKL2, AT2G10608, AT4G11177, AT3G13594, ACLA-3, AT3G48020, AT3G54470, AT4G11170, AT5G09876, AT3G45740, AT2G21237, XTH19, AT2G34970,
FLA3, AT1G10586, AT5G27395, AST56, CHX12, FAB1D, FAB1, CRK34, AT5G25300, SUN1, AT2G42640, AT3G49190, AT3G04545, BPS1, AT1G76210, AT5G55790, AT5G49840, DCI1, AT5G08310, AT1G26140, AT1G58225, AT1G30795, AT3G56340, AT4G13190, AT3G05950,
SYP111, ETG1, AT2G24040, AT1G29780, BT1, AT3G30840, BSL3, TGA6, DUR, CIP7, AT3G10439, RPL15, AT1G32583, AR192, AT4G35710, SNAP29, UMAMIT11, TRM10, AT2G28270, MDO1, AT3G62790, AT1G24160, AT2G43610, CLA1, AT1G72790,
AT3G19300, DIS2, AT2G20495, AT5G58100, AT1G42470, AT2G31550, AT5G18910, AGL97, ACX5, CASP4, AT5G28910, AT2G36430, AT5G67430, AT4G14720, RHS16, AT3G57710, AT4G10060, ECP63, AT4G05470, PKS1, ADR1-L3, AT2G45710, FAMT, LCR51, AT5G32460,
ALF4, ARSK1, AT3G28260, AT5G65750, CPSF160, PRP40B, RUS2, ftsh7, AT2G44140, AT2G45700, AT5G38396, HT1, AT3G01730, AT1G10380, CRSH, PEX11C, WRKY27, CYP735A2, bZIP68, AT2G24620, CSLA01, AT3G07000, CXIP1, NF-YA7, AT1G70720,
AT1G66830, VPS41, AT5G11400, AT1G52550, BIGYIN, PLA2-GAMMA, AT1G72820, AT1G21800, AT4G26040, NAC011, MGH3, AT3G21310, AT3G28460, GH3.17, AT1G73550, AT3G01085, VPS35A, AT4G33690, AT3G09800, FAR8, CPL5, LSH6, AT3G20010, AT5G62110, XPB2,
AT1G50410, PS2, AT1G15410, AT1G79600, DSEL, AT3G43950, LAF3, AT3G41761, AT5G47070, NdhT, AT2G02720, AT4G22990, AT5G18475, AT5G07430, RDR6, AT1G19290, CDF1, AT1G61353, NRT1.5, AT4G29270, PMP22, CBSX5, AT1G65490, AT5G02590, SEX4,
AT2G42140, AT5G22620, AT5G22070, AT5G54200, AT1G54670, AT3G16600, AT3G58877, AT2G32785, AT2G43720, AT3G49510, AT1G76728, AT4G38020, EMB1303, RCN1, AT3G45555, AT3G04440, AT2G03630, AT3G19360, SEP2, AT5G61390, MEKK3, SS1, UMAMIT33, AT5G59860, FD4,
AT3G11310, SWEET9, ENODL13, AT5G06990, NOL, AT4G05630, GATB, AT3G13010, HMT2, PLDALPHA2, AT5G37795, AT1G04430, AT2G18890, AT2G43371, MIR165b, AT3G26100, AT5G24316, AT4G28140, AT1G26470, SCA3, SCPL19, FBH3, AT4G17390, AT2G33815, ABCE1,
PP2-B5, AT1G34041, AtATG18a, AT3G28155, AT2G21990, XTH13, AT5G45190, AT5G65220, AL4, AT2G17760, SKB1, AT3G15300, AT5G18920, AT4G19160, AT5G19800, bHLH38, AT1G16040, HBP1, ROPGEF14, AT2G44250, AT1G62660, AT2G28671, CYP71A18, ACA1, AT1G70120,
MEB2, MYB56, AT2G17190, AT1G32140, CRR3, AT5G45290, AT2G26230, AT3G56740, DGAT2, AT5G06770, AT5G41660, AT2G24460, AT4G39270, AT4G17280, AT1G63850, AT5G14510, AT1G80170, MET18, AT2G26500, AT1G12330, AT1G33420, CP29, AT3G17720, HERK1, AT1G28070,
DUF6, AT3G47110, AT4G27900, BAT1, AT5G08535, AT1G23690, AT1G72080, HCT, MGT5, AT5G52010, AT2G42710, AT4G08450, YSL2, CHX18, SPL7, IWS2, AT5G65550, TIM17-3, AT5G64120, AT1G21630, MAP1B, AT5G48440, NUB, AT1G13609, AT5G15948,
PROPEP6, AT3G46140, AT3G15980, AT3G58310, MCD1, PGM, AT2G16960, AKR4C10, AT3G21400, AT5G07940, AT5G58340, CAL, AT1G22767, AT2G01580, AT2G25830, AT1G08110, AT3G63230, AT3G42723, SWEET13, AT2G27160, scpl33, AT4G35410, AT1G68300, TGG3, DJ1D,
RPL18, LpxD1, POR, WRKY26, AT4G23440, AT1G22470, AT3G22770, SQP1, AT5G03180, AT3G42560, AT1G48390, AT2G02440, AT3G57720, AT2G06500, AT3G49051, PnsB2, AT1G20990, AT1G09910, AT5G04120, AHG11, AT1G02600, AT3G13650, AT4G29030, GALS3, SP1L5,
FAF3, AT4G16475, CHX4, AT3G15780, AT5G66430, AT1G68600, AT4G30230, AT2G33845, AT4G02620, AT2G20050, AT3G63220, emb2739, AT1G80630, AT3G27400, AT1G36732, AXR4, EBP, ANNAT1, BGLU45, AT5G10340, VTI1B, scpl20, NUC-L1, AT1G29680, AT4G23930,
CIPK12, ETFBETA, AT3G01490, ACC1, AT2G03930, AT1G06100, AT1G10220, AT2G29260, TRANS11, VAP27-2, AT1G71300, FSD2, AT5G17440, NF-YC9, AT5G64710, AT1G67880, AT5G24205, AT5G55830, AT2G03750, AT2G04220, EMB1290, AT4G19200, PNT1, AT3G18860, AT1G80440,
AT1G70581, TOC33, MHK, ULP1B, AT1G28510, PRAF1, AT1G29179, SS3, ATL4H, AT3G21300, AT4G08520, LPAT3, AT4G10050, HO3, AT2G34280, INO, AT1G72880, SPY, PDE337, AT3G53470, AT5G66675, MIR416, AT1G75370, BGLU8, VPS24.1,
NAGK, AT3G57570, KOB1, SPS1F, DJ1F, AT5G05430, AT1G36730, AT2G24310, SCPL15, AT1G58280, AT4G09070, AT1G70110, CRK32, AT1G06700, VPS22, AtCDC48B, VAG2, AT3G04040, EBF1, AT1G04470, ANT, AT4G08210, Mik, FOLB2, UBP3,
ACBP5, CYP716A1, MYB53, AT1G04490, ATSDI1, AT4G27875, AT5G25820, AT5G57960, GAPCP-1, AT5G15950, AT2G33970, MSL5, ACR1, AT2G04852, AT5G38130, AT3G28193, XERICO, AT3G62080, AT1G04330, AT5G64816, MYB85, ALB4, RTFL22, PA200, AT3G01720,
AT1G26558, AT1G55230, AT1G52780, AT1G63770, AT4G16380, AT1G26460, AT3G22540, RL6, LPPgamma, GRF12, RKD1, AT5G36100, AT5G17040, AT5G18065, AT4G29440, AT2G14690, AT3G55640, AT5G66900, AT4G13790, WRKY20, AT5G64690, SRX, AT3G15810, AT2G04230, FDM5,
AT3G59190, RECQL2, AT2G33620, AT1G25275, AT1G51730, AT5G06190, PLP4, CDS1, AT3G51200, AT1G51240, AT2G39320, AT1G68330, AT1G04830, CYP79C2, AT5G23410, MIR835, AT1G47400, RMR1, AT4G34920, AT1G19880, GSTU21, AT2G38995, AT4G27560, AT5G46105, AT5G27880,
AT4G11400, RECA1, LCR45, XTH29, AT5G18400, NAC049, AT1G55960, AT4G37685, CPK2, BMY2, COX19-2, AT5G27945, THE1, GRP14, XW6, HHP2, AT3G27845, AT5G51840, AT3G19310, HXK1, AT5G26080, AT1G51120, AT5G51650, AT1G72090, HAT3.1,
AT3G17020, AT5G65207, AT3G25090, UGT71C1, AT5G65980, MSL4, ATL43, WRKY43, AT5G54360, CDKC;1, MK, AT4G39040, AT3G60150, AT3G51870, AT1G48745, AT5G60380, AT5G05130, AT4G11810, AT4G34035, AT2G19796, UMAMIT35, AT5G09630, AT3G49770, AT4G34800, PIP5K2,
AT1G31485, AT3G43880, LAX2, AT3G54570, ASHH3, AT1G16950, AT1G77040, AT3G15909, AT2G29770, AT5G58330, AT1G02410, AT5G09290, GL3, SYP123, AT2G37035, AT1G02350, AT5G18403, AT3G50390, AT1G49280, RAP2.11, AT5G24352, TRM15, AT5G48130, AT5G54370, FPS1,
AT2G41000, HAB2, AT3G29750, AT2G45750, GrxC5, AT3G03870, AT4G33620, AT1G35420, AT1G35210, MEF9, AT1G06710, AT1G06880, AGL104, AT5G50110, AT5G53140, UTR5, AT3G25805, FtsHi1, AT1G80620, AT5G04060, AT1G48660, AT4G29980, ELF5A-1, MORF6, AT3G13340,
AT2G33960, U2.5, RPN1A, SR1, AT4G36270, AT4G30650, BON3, AT1G18990, CRK15, DOR, AT2G01010, AT3G50290, AT5G65205, AT5G15070, AT5G07770, TBP1, KPHMT1, AT5G15060, DREB1A, AT3G15910, SRS, CRA1, AT3G16040, AT2G14692, SCL1,
MIR399e, DDL, AT4G33380, AT4G25040, AT3G15115, AT3G01960, AT4G00200, EGY3, OCT1, FaTA, AT2G44970, AT4G38010, AT5G02615, GSTF11, LCR23, AT1G11060, EXO84B, STP2, PDE338, AT5G43755, NAC052, AT1G25422, VPS26A, AT5G09280, AT2G27385,
AT1G61410, ABCG6, MPK19, AT4G26790, GLP5, AT3G02610, AT1G71500, AT1G01840, PERK7, BON1, AT1G18780, AT2G32910, AT5G58595, PGSIP5, HCF106, LLG1, SVR7, ADF6, AT1G58590, AT2G31560, AT2G27505, AT3G43940, AT3G30391, VEP1, mMDH2,
HHP1, CYP86A1, GA2OX7, AT1G65830, AT5G19480, KCS13, SPR1, AT5G17280, CNGC16, AT1G08040, AT1G26580, AT1G14300, PHT1;2, RBL5, AT1G15405, AT5G39471, AT3G18815, FMO, AT4G04480, AT2G13550, PHT1;5, AT5G05965, WNK3, AT3G27250, MC3,
TRH1, AT5G05120, AT1G80610, FES1, AT5G16340, AT3G19850, PAP28, CYP86A7, AT1G23640, AT1G54530, PEN2, UBP24, ADF8, WRKY58, RD21A, AT4G38690, AT2G24696, AT5G22550, AT3G27570, AT5G64150, AT3G17500, AT2G37780, CYP81D8, ANK1, MAP70-2,
CYP71B16, AT4G17410, AT5G60320, AT5G24620, AT5G61400, CCR1, RAB7B, SUP, MIR400, AT3G08530, AT2G22145, CAB3, AT4G12370, AT3G49560, AT5G52605, AT3G27425, EMB1793, AT1G26500, AT1G60760, ATM, CER4, AT3G02715, AT4G21890, WAT1, CYT1,
AT2G01023, AT1G11370, AT5G35737, IRX14, CYP71A26, AT5G50801, AT5G24690, AT2G16225, KUP9
